Relations of Homo sapiens CACNB1 in MSigDB transcription factor motif sets, through Pathway Commons

CACNB1 has its expression controlled by CEBPA; CEBPB; ITGAL; MAFG; MEF2A; MYOD1; MYOG; NF1; NFE2L1; PAX4; PPARA; REPIN1; SREBF1; ZEB1.